Organism: Mus musculus
Source: Gene Ontology annotations
Aspect: molecular function
Evidence codes: IBA biological aspect of ancestor; IDA direct assay; IEA electronic annotation; IMP mutant phenotype; ISO sequence orthology; ISS sequence or structural similarity

Genes annotated directly (5):
- Kdm6a (lysine (K)-specific demethylase 6A): enables, IDA PMID:22949634; IEA; ISS; IBA; 1 more
- Kdm6b (KDM1 lysine (K)-specific demethylase 6B): enables, IMP PMID:17928865; IMP PMID:18716661; IDA PMID:23856522; IEA; 2 more
- Kdm7a (lysine (K)-specific demethylase 7A): enables, IMP PMID:20194436; IEA; ISO
- Phf8 (PHD finger protein 8): enables, ISS; IEA; ISO
- Uty (ubiquitously transcribed tetratricopeptide repeat containing, Y-linked): enables, IEA; IBA

GO term: histone H3K27me2/H3K27me3 demethylase activity
Catalysis of the removal of a methyl group from a tri- or a dimethyl-lysine residue at position 27 of the histone H3 protein. This is a dioxygenase reaction that is dependent on Fe(II) and 2-oxoglutarate.
Identifier: GO:0071558
Synonyms: histone H3-tri/di-methyl-lysine-27 demethylase activity
Parent terms: is a 2-oxoglutarate-dependent dioxygenase activity; is a histone H3 demethylase activity
